Organism: Macaca mulatta
Source: Gene Ontology annotations
Aspect: biological process
Evidence codes: IEA electronic annotation

Genes annotated directly (1):
- HID1 (HID1 domain containing): involved in, IEA

GO term: dense core granule biogenesis
A cellular process that results in the biosynthesis of constituent macromolecules, assembly, and arrangement of constituent parts of a dense core granule. Includes biosynthesis of constituent macromolecules, and those macromolecular modifications that are involved in synthesis or assembly of the dense core granule.
Identifier: GO:0061110
Parent terms: is a cellular component biogenesis
